# negative regulation of potassium ion transmembrane transport

Organism: Sus scrofa
Source: Gene Ontology annotations
Aspect: biological process
Evidence codes: IEA electronic annotation

Any process that stops, prevents or reduces the frequency, rate or extent of potassium ion transmembrane transport.

Genes annotated directly (3):
- KCNH2 (potassium voltage-gated channel subfamily H member 2): involved in, IEA
- NEDD4L (NEDD4 like E3 ubiquitin protein ligase): involved in, IEA
- KCNE5 (potassium voltage-gated channel subfamily E regulatory subunit 5): involved in, IEA

Further genes annotated to more specific terms (2):
- KCNE1 (potassium voltage-gated channel subfamily E regulatory subunit 1)
- NEDD4 (NEDD4 E3 ubiquitin protein ligase)

Identifier: GO:1901380
Synonyms: down regulation of potassium ion transmembrane transport; down-regulation of potassium ion transmembrane transport; downregulation of potassium ion transmembrane transport; negative regulation of potassium ion membrane transport
Parent terms: is a negative regulation of potassium ion transport; is a regulation of potassium ion transmembrane transport; is a negative regulation of cation transmembrane transport
Regulates: negatively regulates potassium ion transmembrane transport
Child terms with annotated genes: negative regulation of potassium ion transmembrane transporter activity (1); negative regulation of potassium ion export across plasma membrane (4)
